MP:0003393 decreased cardiac output
Mus musculus, Enrichr library MGI Mammalian Phenotype 2017

Set type: genes associated with a phenotype

Genes (19):
Aars1, Alpk3, Ap4e1, Arsb, Ddah1, Dmd, Gjc1, Hcn1, Idua, Lepr, Mapk1, Myh6, Nppa, Nr1d1, Pdlim3, Ppargc1a, Prkg1, Rxra, Tph1
